Organism: Drosophila melanogaster
Source: Alliance of Genome Resources disease annotations
Evidence codes: IEA electronic annotation

Associated genes (2):
- CrebB (Cyclic-AMP response element binding protein B): implicated via orthology, IEA based on CREB1 (Hsa)
- srl (spargel): implicated via orthology, IEA based on PPARGC1A (Hsa)

Disease: malignant fibrous histiocytoma
The most commonly diagnosed soft tissue sarcoma. It is a neoplasm with a fibrohistiocytic appearance found chiefly in later adult life, with peak incidence in the 7th decade.
Identifier: DOID:1907
Synonyms: Fibroxanthosarcoma; malignant fibrohistiocytic tumor; malignant fibrohistiocytic tumors; malignant fibrous histiocytomas; malignant fibroxanthoma; MFH
Parent terms: is a sarcoma; is a histiocytoma; is a undifferentiated sarcoma
